Relations of Homo sapiens UNC45A in curated interaction databases, through Pathway Commons

UNC45A interacts with ACBD3 (BioGRID) [PMID 22863883]; ACTB (IntAct/BioGRID) [PMID 26496610]; AHCY (IntAct) [PMID 28877994]; AHI1 (IntAct/BioGRID) [PMID 26638075]; AKAP1 (BioGRID) [PMID 34079125]; ALK (IntAct/BioGRID) [PMID 35384245]; ANG (IntAct) [PMID 28777577]; ARFGAP2 (BioGRID) [PMID 33961781]; ARHGAP24 (BioGRID) [PMID 36168627]; ARMC5 (BioGRID) [PMID 35687106]; ATP6V1A (BioGRID) [PMID 26344197]; BAP1 (BioGRID) [PMID 35446349]; BMI1 (IntAct) [PMID 34316702]; BRD4 (BioGRID) [PMID 32416067]; BRF2 (IntAct) [PMID 17353931]; BTF3L4 (BioGRID) [PMID 33961781]; CAPZA2 (IntAct/BioGRID) [PMID 26496610]; CAPZB (BioGRID) [PMID 35271311]; CC2D2A (IntAct/BioGRID) [PMID 26638075]; CCDC43 (BioGRID) [PMID 33961781]; CCNF (BioGRID) [PMID 33729478, 36114006]; CCP110 (IntAct/BioGRID) [PMID 26638075]; CDC37 (IntAct/BioGRID) [PMID 25036637]; CDC5L (IntAct/BioGRID) [PMID 20467437]; CDCA5 (BioGRID) [PMID 31010829].
UNC45A interacts with CDH1 (BioGRID) [PMID 25468996, 35831314]; CDK17 (IntAct/BioGRID) [PMID 28514442, 33961781]; CDK9 (BioGRID) [PMID 27684187]; CDKN3 (BioGRID) [PMID 28675297]; CENPJ (IntAct/BioGRID) [PMID 26638075]; CEP120 (IntAct/BioGRID) [PMID 26638075]; CEP128 (IntAct/BioGRID) [PMID 26638075]; CEP162 (IntAct/BioGRID) [PMID 26638075]; CEP170 (IntAct/BioGRID) [PMID 26638075]; CEP19 (IntAct/BioGRID) [PMID 26638075]; CEP43 (IntAct/BioGRID) [PMID 26638075]; CEP89 (IntAct/BioGRID) [PMID 26638075]; CFTR (IntAct/BioGRID) [PMID 26618866, 29924966, 36012204]; CHMP1A (BioGRID) [PMID 33961781]; CHMP2A (BioGRID) [PMID 33961781]; CLEC16A (BioGRID) [PMID 36538041]; CLN3 (IntAct/BioGRID) [PMID 20562859]; CMSS1 (BioGRID) [PMID 33961781]; CSE1L (BioGRID) [PMID 22939629, 26344197]; CSNK1A1 (IntAct/BioGRID) [PMID 23455922, 27684187, 32707033, 35271311]; CSNK1D (IntAct/BioGRID) [PMID 32707033]; CSNK1E (IntAct/BioGRID) [PMID 23455922]; CTTN (IntAct) [PMID 28877994]; CUL3 (BioGRID) [PMID 35563538]; CYLD (BioGRID) [PMID 27591049].
UNC45A interacts with DET1 (BioGRID) [PMID 37689310]; DFFA (BioGRID) [PMID 35831314]; DIAPH1 (BioGRID) [PMID 35831314]; DIRAS2 (IntAct/BioGRID) [PMID 32296183]; DNAJC11 (BioGRID) [PMID 33957083]; DOT1L (BioGRID) [PMID 35850772]; DTX4 (BioGRID) [PMID 32937373]; DUSP22 (BioGRID) [PMID 28675297]; DUSP7 (BioGRID) [PMID 28675297]; DYNC1I2 (BioGRID) [PMID 28718761]; EFTUD2 (BioGRID) [PMID 28515276]; EGLN3 (BioGRID) [PMID 26972000]; EIF4A3 (BioGRID) [PMID 35831314]; ERCC3 (BioGRID) [PMID 35831314]; ESR1 (IntAct/BioGRID) [PMID 21182205, 31527615]; EVC2 (IntAct/BioGRID) [PMID 26638075]; FAF2 (BioGRID) [PMID 26389662]; FAM83H (IntAct/BioGRID) [PMID 25036637, 28514442, 33961781]; FBF1 (IntAct/BioGRID) [PMID 26638075]; FBXO25 (BioGRID) [PMID 20473970]; FBXO32 (BioGRID) [PMID 33462405]; FBXW7 (BioGRID) [PMID 33658012]; FGFR3 (IntAct/BioGRID) [PMID 35384245]; FGFR4 (IntAct/BioGRID) [PMID 35384245]; FLT4 (IntAct/BioGRID) [PMID 35384245].
UNC45A interacts with GABRA1 (BioGRID) [PMID 36030824]; GBF1 (BioGRID) [PMID 31519766]; GSTK1 (IntAct) [PMID 17353931]; HDAC1 (BioGRID) [PMID 34709266]; HDAC6 (BioGRID) [PMID 35676659]; HDLBP (BioGRID) [PMID 35831314, 36244648]; HIF1A (BioGRID) [PMID 27320910]; HMGB1 (IntAct/BioGRID) [PMID 32203420]; HNRNPA2B1 (IntAct/BioGRID) [PMID 30021884]; HROB (BioGRID) [PMID 32528060]; HSP90AA1 (IntAct/BioGRID) [PMID 18285346, 19875381, 27888470]; HSP90AB1 (IntAct/BioGRID) [PMID 18285346, 25036637]; HUWE1 (BioGRID) [PMID 25147182]; IFT88 (IntAct) [PMID 27173435]; IL18 (BioGRID) [PMID 35831314]; ILF2 (BioGRID) [PMID 35831314]; ILF3 (BioGRID) [PMID 35831314]; ILK (IntAct) [PMID 17353931]; IRAK1 (IntAct/BioGRID) [PMID 32707033]; KBTBD4 (BioGRID) [PMID 33417871]; KDM1A (BioGRID) [PMID 34709266]; KIAA0753 (IntAct/BioGRID) [PMID 26638075]; KIF14 (BioGRID) [PMID 31586073]; KRTAP10-3 (BioGRID) [PMID 25416956]; LCK (BioGRID) [PMID 34079125].
UNC45A interacts with LIN28A (IntAct) [PMID 34816099]; LMBR1L (BioGRID) [PMID 31073040]; LMNA (BioGRID) [PMID 24623722]; LRRC31 (BioGRID) [PMID 33005030]; LRRK2 (IntAct) [PMID 31046837]; LTK (IntAct/BioGRID) [PMID 35384245]; LZTFL1 (BioGRID) [PMID 35831314]; MAGEL2 (BioGRID) [PMID 34265304]; MAP1LC3B (BioGRID) [PMID 33545068]; MAP3K14 (IntAct/BioGRID) [PMID 30833792]; MARCHF10 (IntAct/BioGRID) [PMID 25416956, 31515488, 32296183]; MAX (IntAct/BioGRID) [PMID 25416956, 31515488]; MEOX1 (IntAct/BioGRID) [PMID 32296183]; MEOX2 (IntAct/BioGRID) [PMID 25416956, 32296183]; MID2 (IntAct/BioGRID) [PMID 25416956, 31515488]; MKI67 (IntAct/BioGRID) [PMID 26949251]; MKS1 (IntAct/BioGRID) [PMID 26638075]; MST1R (IntAct/BioGRID) [PMID 35384245]; MYC (IntAct/BioGRID) [PMID 17353931, 29467282, 35013218]; MYH14 (IntAct/BioGRID) [PMID 28514442, 33961781]; MYH9 (IntAct/BioGRID) [PMID 26496610]; MYO19 (IntAct/BioGRID) [PMID 26496610]; MYO1C (IntAct/BioGRID) [PMID 26496610, 28514442, 33961781]; MYO1E (IntAct/BioGRID) [PMID 28514442, 33961781]; MYO3B (IntAct/BioGRID) [PMID 32707033].
UNC45A interacts with MYO9A (IntAct/BioGRID) [PMID 32203420, 33961781]; NAA40 (BioGRID) [PMID 33916271]; NAPA (IntAct/BioGRID) [PMID 26344197, 28877994]; NAPG (IntAct) [PMID 28877994]; NEK8 (IntAct/BioGRID) [PMID 26638075]; NIN (IntAct/BioGRID) [PMID 26638075]; NPHP1 (IntAct/BioGRID) [PMID 26638075]; NTRK1 (BioGRID) [PMID 25921289]; NUP85 (BioGRID) [PMID 24927568]; OFD1 (IntAct/BioGRID) [PMID 26638075]; OVOL2 (BioGRID) [PMID 35896951]; P2RY6 (IntAct/BioGRID) [PMID 30833792]; PARP2 (BioGRID) [PMID 33961781]; PDP1 (BioGRID) [PMID 35831314]; PHGDH (IntAct) [PMID 28877994]; PHLDA3 (IntAct) [PMID 17353931]; PHLPP1 (BioGRID) [PMID 33397691]; PIBF1 (BioGRID) [PMID 32296183]; PLCG1 (BioGRID) [PMID 26344197]; PLD5 (BioGRID) [PMID 35007762]; PLEKHA4 (BioGRID) [PMID 31091453]; PLEKHA7 (IntAct) [PMID 28877994]; POC1A (IntAct/BioGRID) [PMID 26638075]; POC1B (IntAct/BioGRID) [PMID 26638075]; PPME1 (BioGRID) [PMID 26344197].
UNC45A interacts with PPP1R21 (BioGRID) [PMID 35831314]; PRC1 (BioGRID) [PMID 35831314]; PRKDC (BioGRID) [PMID 35831314]; PRKN (BioGRID) [PMID 35256949]; PSMA5 (BioGRID) [PMID 35831314]; PSMB10 (BioGRID) [PMID 35831314]; PSMD13 (BioGRID) [PMID 22939629]; PTBP3 (IntAct) [PMID 22575643]; PTP4A3 (IntAct) [PMID 17353931]; PTPN11 (IntAct) [PMID 35384245]; PTPRM (BioGRID) [PMID 28675297]; PTPRU (BioGRID) [PMID 28675297]; PUS7 (BioGRID) [PMID 33961781]; RAF1 (BioGRID) [PMID 36244648]; RAP1GDS1 (BioGRID) [PMID 26344197]; RCOR1 (BioGRID) [PMID 34709266]; RNF20 (BioGRID) [PMID 26344197]; RNF43 (BioGRID) [PMID 34702444]; ROCK1 (BioGRID) [PMID 35831314]; RPA3 (BioGRID) [PMID 22939629]; RPGR (IntAct/BioGRID) [PMID 26638075]; RPGRIP1 (IntAct/BioGRID) [PMID 26638075]; RPN1 (IntAct) [PMID 28877994]; RPRD1B (IntAct) [PMID 28877994]; RPSA (IntAct) [PMID 28877994].
UNC45A interacts with RRBP1 (IntAct) [PMID 28877994]; RSPRY1 (IntAct) [PMID 28877994]; SAFB (IntAct) [PMID 28877994]; SASS6 (IntAct/BioGRID) [PMID 26638075]; SBDS (BioGRID) [PMID 33961781]; SCLT1 (IntAct/BioGRID) [PMID 26638075]; SDC4 (IntAct) [PMID 28877994]; SEC13 (IntAct) [PMID 28877994]; SEC23A (IntAct/BioGRID) [PMID 28877994, 35831314]; SEC23B (IntAct) [PMID 28877994]; SEC24C (IntAct/BioGRID) [PMID 28877994, 35831314]; SEH1L (IntAct) [PMID 28877994]; SEMA7A (IntAct) [PMID 28877994]; SEPHS1 (IntAct) [PMID 28877994]; SEPTIN2 (IntAct) [PMID 28877994]; SEPTIN7 (IntAct) [PMID 28877994]; SERPINH1 (IntAct) [PMID 28877994]; SET (IntAct) [PMID 28877994]; SETD1A (IntAct) [PMID 28877994]; SF1 (IntAct) [PMID 28877994]; SFPQ (IntAct) [PMID 28877994]; SGF29 (IntAct) [PMID 28877994]; SGTA (IntAct) [PMID 28877994]; SH3GL1 (IntAct) [PMID 28877994]; SH3KBP1 (IntAct) [PMID 28877994].
UNC45A interacts with SHKBP1 (IntAct) [PMID 28877994]; SIPA1L3 (IntAct) [PMID 28877994]; SLBP (IntAct) [PMID 28877994]; SLC27A2 (IntAct/BioGRID) [PMID 28514442, 33961781]; SMAD9 (IntAct/BioGRID/HPRD) [PMID 15231748]; SMIM22 (IntAct) [PMID 29765154]; SMN1 (IntAct) [PMID 28877994]; SMN2 (IntAct) [PMID 28877994]; SMTN (IntAct) [PMID 28877994]; SNRNP70 (IntAct) [PMID 28877994]; SNW1 (IntAct/BioGRID) [PMID 20467437, 28877994]; SNX9 (IntAct) [PMID 28877994]; SORBS1 (IntAct) [PMID 28877994]; SORBS2 (IntAct) [PMID 28877994]; SPINT1 (IntAct) [PMID 28877994]; SPTAN1 (IntAct) [PMID 28877994]; SPTBN1 (IntAct) [PMID 28877994]; SQSTM1 (IntAct) [PMID 28877994]; SRC (IntAct) [PMID 28877994]; SRRM2 (IntAct) [PMID 28877994]; SRRT (IntAct) [PMID 28877994]; SSR1 (IntAct) [PMID 28877994]; STAU1 (BioGRID) [PMID 30948266]; STIL (IntAct/BioGRID) [PMID 26638075]; STIP1 (BioGRID) [PMID 33239621].
UNC45A interacts with STK26 (BioGRID) [PMID 33961781]; STOML2 (IntAct) [PMID 28877994]; STON2 (IntAct) [PMID 28877994]; STYXL1 (BioGRID) [PMID 28675297]; SUB1 (BioGRID) [PMID 35831314]; TEKT1 (IntAct/BioGRID) [PMID 32296183]; TES (BioGRID) [PMID 28378594]; TIPARP (BioGRID) [PMID 35439318]; TLR9 (BioGRID) [PMID 30277474]; TOMM34 (BioGRID) [PMID 33961781]; TOP3B (BioGRID) [PMID 29395067]; TPT1 (BioGRID) [PMID 35831314]; TPTE (BioGRID) [PMID 28675297]; TPTE2 (BioGRID) [PMID 28675297]; TRIM14 (BioGRID) [PMID 29053956]; TRIM67 (BioGRID) [PMID 36215168]; TTC9C (BioGRID) [PMID 33961781]; TUBA4A (BioGRID) [PMID 34079125]; TWF1 (BioGRID) [PMID 22939629]; TXNDC5 (BioGRID) [PMID 22939629]; UBE3A (BioGRID) [PMID 22939629]; UBLCP1 (BioGRID) [PMID 33961781]; UBXN1 (BioGRID) [PMID 22939629]; UCHL5 (BioGRID) [PMID 22939629]; UFD1 (BioGRID) [PMID 22939629].
UNC45A interacts with UGGT1 (BioGRID) [PMID 22863883]; UQCC1 (BioGRID) [PMID 33961781]; USP1 (BioGRID) [PMID 22939629]; USP14 (BioGRID) [PMID 22939629]; USP19 (IntAct/BioGRID) [PMID 19615732]; WDR5 (BioGRID) [PMID 22939629]; WDTC1 (BioGRID) [PMID 37689310]; WRAP73 (IntAct) [PMID 17353931]; XRCC3 (IntAct/BioGRID) [PMID 26496610]; YWHAH (IntAct/BioGRID) [PMID 35831314, 36931259]; ZNF143 (BioGRID) [PMID 35831314]; ZNF622 (BioGRID) [PMID 33961781]; ZNF746 (BioGRID) [PMID 25315684]; ZRANB1 (BioGRID) [PMID 35944360].